Organism: Drosophila melanogaster
Source: Gene Ontology annotations
Aspect: molecular function
Evidence codes: IBA biological aspect of ancestor; IDA direct assay; IEA electronic annotation; IMP mutant phenotype

Genes annotated directly (4):
- Smyd5 (SET and MYND domain containing, class 5): enables, IEA; IBA
- Hmt4-20: enables, IEA; IBA
- Set8 (SET domain containing 8): enables, IMP PMID:12086618; IMP PMID:12121615; IMP PMID:15681608; IEA; 1 more
- CG33230 (uncharacterized protein): enables, IBA

Shown not to apply (1):
- ash1 (absent, small, or homeotic discs 1): enables, IDA PMID:17544230

GO term: histone H4K20 methyltransferase activity
Catalysis of the reaction: S-adenosyl-L-methionine + histone H4 L-lysine (position 20) = S-adenosyl-L-homocysteine + histone H4 N6-methyl-L-lysine (position 20). This reaction is the addition of a methyl group to the lysine residue at position 20 of the histone H4 protein.
Identifier: GO:0042799
Synonyms: histone H4 lysine 20-specific methyltransferase activity; histone H4K20 methylation; histone lysine N-methyltransferase activity (H4-K20 specific); histone methylase activity (H4-K20 specific); histone methyltransferase activity (H4-K20 specific); histone-H4K20 methyltransferase activity
Parent terms: is a protein-lysine N-methyltransferase activity; is a histone H4 methyltransferase activity
Child terms with annotated genes: histone H4K20me methyltransferase activity (1); histone H4K20 trimethyltransferase activity (2); histone H4K20 monomethyltransferase activity (2)
